# regulation of fibroblast growth factor receptor signaling pathway (GO:0040036)

Organism: Homo sapiens
Source: miEAA, GO Annotations indirect mature

microRNAs (16):
hsa-miR-181a-5p, hsa-miR-4708-5p, hsa-miR-124-3p, hsa-miR-4745-5p, hsa-miR-516a-3p, hsa-miR-1238-5p, hsa-miR-4770, hsa-miR-206, hsa-miR-4658, hsa-miR-6088, hsa-miR-4758-5p, hsa-miR-197-3p, hsa-miR-143-3p, hsa-miR-4677-3p, hsa-miR-4481, hsa-miR-6790-5p
